DYRK2 (dual specificity tyrosine phosphorylation regulated kinase 2)
Homo sapiens, KEA3, STRING.bind library

Content: physical partners from STRING

Interacting proteins (17):
DYRK4, SUMO4, SUMO3, KIF3B, AKT1, KIF3C, STK4, DCAF1, TTN, AKAP12, TBK1, SUMO2, TERT, SAV1, CNOT7, RB1CC1, CNOT8
